Gene list: H3K9me3 Skeletal Muscle
Species: Homo sapiens
Database: Enrichr library Epigenomics Roadmap HM ChIP-seq
Set type: genes marked by a histone modification in a cell type, from ChIP-seq
Resource: http://www.roadmapepigenomics.org/

Genes (118):
- ACOXL (acyl-CoA oxidase like)
- ARHGAP39 (Rho GTPase activating protein 39)
- ASTN1 (astrotactin 1)
- CASP14 (caspase 14)
- CNTNAP5 (contactin associated protein family member 5)
- CYSLTR2 (cysteinyl leukotriene receptor 2)
- DCAF4 (DDB1 and CUL4 associated factor 4)
- DCAF4L1 (DDB1 and CUL4 associated factor 4 like 1)
- DCAF4L2 (DDB1 and CUL4 associated factor 4 like 2)
- DLX6-AS1 (DLX6 antisense RNA 1)
- FAM90A1 (family with sequence similarity 90 member A1)
- FAM90A10 (family with sequence similarity 90 member A10)
- FAM90A12 (family with sequence similarity 90 member A12)
- FAM90A13 (family with sequence similarity 90 member A13)
- FAM90A14 (family with sequence similarity 90 member A14)
- FAM90A15 (family with sequence similarity 90 member A15)
- FAM90A16 (family with sequence similarity 90 member A16)
- FAM90A17 (family with sequence similarity 90 member A17)
- FAM90A18 (family with sequence similarity 90 member A18)
- FAM90A19 (family with sequence similarity 90 member A19)
- FAM90A20 (family with sequence similarity 90 member A20)
- FAM90A22 (family with sequence similarity 90 member A22)
- FAM90A23 (family with sequence similarity 90 member A23)
- FAM90A24 (family with sequence similarity 90 member A24)
- FAM90A26 (family with sequence similarity 90 member A26)
- FAM90A27P (family with sequence similarity 90 member A27, pseudogene)
- FAM90A2P (family with sequence similarity 90 member A2, pseudogene)
- FAM90A5 (family with sequence similarity 90 member A5)
- FAM90A7 (family with sequence similarity 90 member A7)
- FAM90A8 (family with sequence similarity 90 member A8)
- FAM90A9 (family with sequence similarity 90 member A9)
- FBXO39 (F-box protein 39)
- FSCB (fibrous sheath CABYR binding protein)
- FSIP2 (fibrous sheath interacting protein 2)
- FTMT (ferritin mitochondrial)
- GRIK1 (glutamate ionotropic receptor kainate type subunit 1)
- HOXB6 (homeobox B6)
- HSP90AB1 (heat shock protein 90 alpha family class B member 1)
- HSP90AB3P (heat shock protein 90 alpha family class B member 3, pseudogene)
- KIR2DL1 (killer cell immunoglobulin like receptor, two Ig domains and long cytoplasmic tail 1)
- KIR2DL2 (killer cell immunoglobulin like receptor, two Ig domains and long cytoplasmic tail 2)
- KIR2DL3 (killer cell immunoglobulin like receptor, two Ig domains and long cytoplasmic tail 3)
- KIR2DL4 (killer cell immunoglobulin like receptor, two Ig domains and long cytoplasmic tail 4)
- KIR2DL5A (killer cell immunoglobulin like receptor, two Ig domains and long cytoplasmic tail 5A)
- KIR2DL5B (killer cell immunoglobulin like receptor, two Ig domains and long cytoplasmic tail 5B)
- KIR2DP1 (killer cell immunoglobulin like receptor, two Ig domains pseudogene 1)
- KIR2DS1 (killer cell immunoglobulin like receptor, two Ig domains and short cytoplasmic tail 1)
- KIR2DS2 (killer cell immunoglobulin like receptor, two Ig domains and short cytoplasmic tail 2)
- KIR2DS3 (killer cell immunoglobulin like receptor, two Ig domains and short cytoplasmic tail 3)
- KIR2DS4 (killer cell immunoglobulin like receptor, two Ig domains and short cytoplasmic tail 4 (gene/pseudogene))
- KIR2DS5 (killer cell immunoglobulin like receptor, two Ig domains and short cytoplasmic tail 5)
- KIR3DL1 (killer cell immunoglobulin like receptor, three Ig domains and long cytoplasmic tail 1)
- KIR3DL2 (killer cell immunoglobulin like receptor, three Ig domains and long cytoplasmic tail 2)
- KIR3DL3 (killer cell immunoglobulin like receptor, three Ig domains and long cytoplasmic tail 3)
- KIR3DP1 (killer cell immunoglobulin like receptor, three Ig domains pseudogene 1)
- KIR3DS1 (killer cell immunoglobulin like receptor, three Ig domains and short cytoplasmic tail 1)
- KLF14 (KLF transcription factor 14)
- KRTAP2-1 (keratin associated protein 2-1)
- KRTAP2-2 (keratin associated protein 2-2)
- KRTAP2-3 (keratin associated protein 2-3)
- KRTAP2-4 (keratin associated protein 2-4)
- KRTAP7-1 (keratin associated protein 7-1)
- MIR218-2 (microRNA 218-2)
- MIR299 (microRNA 299)
- MIR411 (microRNA 411)
- MIR9-2 (microRNA 9-2)
- MRGPRD (MAS related GPR family member D)
- NKAPL (NFKB activating protein like)
- NKX2-3 (NK2 homeobox 3)
- OR10A2 (olfactory receptor family 10 subfamily A member 2)
- OR10A5 (olfactory receptor family 10 subfamily A member 5)
- OR10A6 (olfactory receptor family 10 subfamily A member 6 (gene/pseudogene))
- OR13A1 (olfactory receptor family 13 subfamily A member 1)
- OR1C1 (olfactory receptor family 1 subfamily C member 1)
- OR1F1 (olfactory receptor family 1 subfamily F member 1)
- OR1F2P (olfactory receptor family 1 subfamily F member 2 pseudogene)
- OR2AT4 (olfactory receptor family 2 subfamily AT member 4)
- OR2M2 (olfactory receptor family 2 subfamily M member 2)
- OR2M3 (olfactory receptor family 2 subfamily M member 3)
- OR2M5 (olfactory receptor family 2 subfamily M member 5)
- OR2M7 (olfactory receptor family 2 subfamily M member 7)
- OR4A47 (olfactory receptor family 4 subfamily A member 47)
- OR4A4P (olfactory receptor family 4 subfamily A member 4 pseudogene)
- OR4A5 (olfactory receptor family 4 subfamily A member 5)
- OR4A8 (olfactory receptor family 4 subfamily A member 8 (gene/pseudogene))
- OR4K1 (olfactory receptor family 4 subfamily K member 1)
- OR9G1 (olfactory receptor family 9 subfamily G member 1)
- PCDHB1 (protocadherin beta 1)
- PEX5L (peroxisomal biogenesis factor 5 like)
- POM121L12 (POM121 transmembrane nucleoporin like 12)
- PRB1 (proline rich protein BstNI subfamily 1)
- PRB2 (proline rich protein BstNI subfamily 2)
- PRB3 (proline rich protein BstNI subfamily 3)
- PRB4 (proline rich protein BstNI subfamily 4)
- PRH1 (proline rich protein HaeIII subfamily 1)
- PRH2 (proline rich protein HaeIII subfamily 2)
- RDH13 (retinol dehydrogenase 13)
- RESP18 (regulated endocrine specific protein 18)
- RIMBP2 (RIMS binding protein 2)
- RPF1 (ribosome production factor 1 homolog)
- SDR42E1 (short chain dehydrogenase/reductase family 42E, member 1)
- SIRPB1 (signal regulatory protein beta 1)
- SIRPG (signal regulatory protein gamma)
- SLITRK1 (SLIT and NTRK like family member 1)
- SNX16 (sorting nexin 16)
- SPAG6 (sperm associated antigen 6)
- SPINT3 (serine peptidase inhibitor, Kunitz type 3)
- SPRR1B (small proline rich protein 1B)
- STK32A (serine/threonine kinase 32A)
- STXBP5L (syntaxin binding protein 5L)
- SYCP2L (synaptonemal complex protein 2 like)
- TNFSF11 (TNF superfamily member 11)
- UBASH3A (ubiquitin associated and SH3 domain containing A)
- UCP1 (uncoupling protein 1)
- UNC13C (unc-13 homolog C)
- ZNF280B (zinc finger protein 280B)
- ZNF329 (zinc finger protein 329)
- ZPBP2 (zona pellucida binding protein 2)
